GOMF_CELL_CELL_ADHESION_MEDIATOR_ACTIVITY
Homo sapiens, MSigDB 2026.2.Hs, GO molecular function

cell-cell adhesion mediator activity

Exact source: GO:0098632

Members (66):
ANXA1, ANXA2, BAIAP2, BAIAP2L1, BSG, CD200, CD47, CDC42EP1, CDH5, CLDN19, CLDN3, CLDN6, CLDN9, CLSTN1, CLSTN2, CLSTN3, CNN3, CNTN1, CNTN2, CNTN4, CNTN5, CNTN6, CTNND1, CXADR, DSC2,
DSCAM, DSCAML1, DSG2, DSP, EMB, EPCAM, ESAM, GLDN, IGSF9, IZUMO1, JAM3, JUP, KRT18, LRRC4, LRRC4B, LRRC4C, MYPN, NEXN, NFASC, NINJ1, NINJ2, NPTN, NRCAM, NTNG1, NTNG2,
PAK4, PALLD, PDLIM1, PDLIM5, PKP2, PKP3, PLXNB3, PPP1CA, RAB10, ROBO3, ROBO4, S100A11, SIRPA, STXBP6, TMOD3, TRIM29
